# TMOD3

Organism: Homo sapiens
Source: Harmonizome dataset Pathway Commons Protein-Protein Interactions
Set type: interacting protein
Association: protein-protein associations from low-throughput or high-throughput protein-protein interaction data
Measurement: association by data aggregation

tropomodulin 3 (ubiquitous).  (NCBI Entrez Gene Database, 29766)

Genes (1223):
ANXA11, ARHGEF12, POLR1E, SPECC1L, ARID1A, UBR5, RPL14, ALDH1B1, CTSD, CCT8, SSBP1, SYNPO, PCBP1, ARL1, TUBGCP5, MUC2, SAR1A, RFC3, CNOT12, DNAJC5, CALM1, LIN54, CLASP1, MAD1L1, HSP90B1,
CCT2, DHRS2, CDC27, CSNK1A1L, PAFAH1B2, ZRANB2, DYNC1LI1, ATP6V1B2, SCYL2, LRWD1, UPF1, TPD52L2, FANCD2, SNAPIN, TRUB1, TNFSF11, SRSF4, HMGA1, RPS13, GDI2, CNOT9, SCARB2, AFDN, PAK4, KPNB1,
SKP1, TUBB4A, TUBA3C, DUT, ABLIM1, CHMP1B, RPN1, PLS1, U2AF1, PIK3R2, MAP3K3, AP1B1, MED4, IPO5, HSPA5, ECPAS, LAMP2, TACSTD2, PTGES2, YWHAQ, PLEKHA6, DIDO1, CORO1B, ECT2, GEMIN4,
PSAP, DNM1L, UBL4A, MRE11, SPTBN2, WDR18, ORC3, CTTN, CDK17, PDS5A, ARF6, RBM39, CSTF3, SEPTIN2, ELAVL1, SERPINB5, TRIP13, NACC1, CPT1A, HNRNPH1, TMPO, NDE1, LYN, CPNE1, EHMT1,
LRRC1, EEF1A2, SFXN1, HSPA1L, RAB6A, VPS33B, FSCN1, VAMP8, RNF17, AHNAK, HDLBP, MSH6, MAP2K7, DDX19A, MAP1LC3B, LUZP1, RPS23, RAB35, GULP1, SMARCC2, RABL6, LRP11, PRCC, RFX1, TIAM1,
PFKFB3, CENPF, VPS33A, SF3A2, CHMP3, GCN1, PIK3C2A, TSG101, CAPG, VAMP7, SF3A1, DMAP1, VSNL1, TUBGCP4, TTC39B, RPS6, ELF2, GTF3C2, MYBL1, FNTA, TRMT1L, UBB, RPS8, RPS16, CHMP1A,
MARK2, GBA1, PSMC1, MOB1A, SETX, SRP54, CWC15, HIC2, PDZD8, TRIM21, KIF11, RCC2, NACA, ABCF3, DYNC1H1, RPA1, SQOR, DDX19B, HELLS, SNRPA1, EFTUD2, SERPINA3, CDC25C, NDUFS1, CANX,
EPS8L2, ESPL1, PKMYT1, ACTC1, KRT7, EIF4A1, DGKE, COPB2, PSMD2, HLA-B, TANC2, EPCAM, SPRR2B, SPIN3, NUF2, DPY30, SPINDOC, PGK1, TBL1XR1, ABCF1, PABPC4, RPS5, SNHG32, HLA-A, LGALS4,
TUBB2A, TUBB, HSPA8, PPP1R12A, EEF1A1, SYMPK, SRP14, DOCK8, COG5, EIF2B4, NUP107, MELK, SPECC1, KANSL1, SGPL1, SVIL, RPS3, CCNA2, CSE1L, CYFIP1, ARGLU1, SMARCAD1, RALB, RIF1, H1-1,
RBL2, CNN2, CDK13, TUBA1B, IGKV4-1, VPS35, SSRP1, POLR1A, PKN2, PIGS, HLTF, NONO, TNFAIP2, EIF4A3, NOP56, HSP90AA1, TAOK2, WDR1, PAK5, ALPP, USP24, RPL28, LLGL2, ANAPC1, EIF2S3,
NSUN2, SF3B2, LMNA, PAN2, RPL12, ALDH3A2, BRD7, POLD1, CDK3, EPS8, LAMP1, SQSTM1, RPL11, DLD, TJP1, HSDL2, RPS3A, CDC16, BRD8, PKM, FBL, ELP1, KIF24, GNG12, TUBA1C,
NTPCR, KRT8, CHMP4B, HCLS1, SORL1, ACTR1A, SLC25A3, TSPAN8, AURKB, ANXA6, TUFM, AP2M1, ACTN1, LAMTOR1, CHCHD3, SAFB, BUB1, ACTN4, TRAP1, EIF5B, PSMD11, RPL35, THAP1, DYNC1LI2, ROCK2,
ARCN1, NKTR, NAT10, SDC3, CTPS1, DDX39A, SNRNP70, ARHGEF2, UPF2, TUBGCP3, CDK7, CLINT1, PPP1CA, RTCB, BANF1, GPRC5A, IL1RAPL1, PTPN11, CCT7, CKAP5, SH3BGRL2, CAMK2D, IDE, AKAP8, RBM17,
UGDH, UBA52, SAMM50, SRBD1, ZC3H15, TNPO1, ENAH, CUL1, DAPK3, RPLP1, TRRAP, SUMO2, BACH2, ANXA7, SCAF8, PPM1B, ERH, ITPK1, SNX5, RPL24, LIN52, CLU, H1-2, HNRNPA0, RPS17,
YBX3, PITPNB, PLEC, EIF3G, TTN, SNRPE, B3GAT3, CKS1B, ACTL6A, TCOF1, ERCC1, GMPS, CDC20, CPSF2, SEC23A, HAUS7, PUM1, OXSR1, PRKDC, BCLAF1, UBN1, FYN, GTF3C5, RPL19, GRWD1,
NDC80, RBM45, LRRK2, FAF1, FLNA, CDH1, GNA11, PSMC5, NEDD1, SMC4, POLR3E, GRB2, TMEM192, PLD2, SRP72, YBX1, ACTR2, HNRNPA2B1, YLPM1, CUL5, CARD10, SEH1L, PSMD13, RPL35A, RPL26,
TUBB4B, MED16, PDCD6, HADHA, GNAI1, RAD18, MYL12B, RHEB, TJP3, ADD1, H3C2, H2AC13, SPRR2A, CFL1, HNRNPC, IGF2BP1, DGKZ, EXOC3, PALM2AKAP2, EXOC7, FEN1, CTNNB1, HAX1, IQGAP1, CHMP2B,
CAPZA2, KIF4A, XRN2, RBMX, CPM, BZW2, RPS4X, FAR2, SMC1A, SMARCC1, S100A11, PTBP2, HSPA6, FBXO25, RRAS, TAF5L, NR4A1, NBN, EZR, PACSIN3, PKP4, NDEL1, ZBTB7C, POLR1C, ARPC3,
GSTM3, MYH10, CCNO, MCM3, ETV6, ABCG2, CNOT10, ZNF638, DIAPH1, DHX15, TPD52, SRSF7, GEMIN6, PSTPIP2, CUL3, EPPK1, MISP, SNAPC4, HUWE1, NOLC1, DDX1, PSMC3, HSPA1B, MSH2, BSN,
PPP3CA, S100A6, HNRNPM, RPS14, SLC25A24, SARNP, CA2, BUB3, ORC2, RPL18, LYPD3, ARHGEF11, GAPDH, DTYMK, RANGAP1, CKS2, NUDC, TUBGCP2, ARHGAP8, ACTB, MYH14, PDE4D, EXOSC10, H4C6, ATP1A1,
CDC5L, PPL, TARDBP, XRCC6, CALD1, STX8, POLR2G, RPL23A, CTNND1, MED12L, TPR, WSB1, CPSF3, SIN3A, ANAPC2, MYOCD, ZC3HC1, PELO, KTN1, RANBP1, SLC25A4, HSBP1, ARF5, DGKH, GNAI2,
RPL15, BTAF1, RPL3, TFRC, LIN7C, RXRB, AP3B2, SUPT16H, RBM7, ARR3, EIF3B, THRAP3, TUBGCP6, TPX2, EIF4G2, ITGB4, RPL13, PRP4K, SMU1, EDC4, ESYT1, SMC2, STXBP5, SREK1, LBR,
CLIC1, CLTCL1, BCAS2, PLBD1, NEXN, CBR1, PSMC6, ANAPC4, CSNK1A1, RPS6KB2, MYO1C, FLNB, SRSF1, RPS15A, PGAM1, HNRNPR, RGS3, KIF3A, GRN, CDK1, RPS19, XPNPEP3, NCAPD2, KIF2C, PSMC2,
PDS5B, CDKN1B, PSMD12, TUBG1, ARRB1, MVP, DSG2, RCOR1, MAGEE2, CHUK, RBBP7, POTEKP, VAV2, SMN2, ADNP, AKT1, RPS6KA4, NSDHL, HNRNPU, RALA, PHB1, ARPC2, PPP2R1A, RPLP2, SCIN,
RAI14, PTBP3, ADD3, EIF3I, PLA1A, TIAL1, SPTBN1, NUDT4, RPA2, MAPK1, MARCKSL1, SASS6, MITD1, RANBP2, DDX47, RPS18, CLTC, SNRPD1, PAWR, SART1, NIPSNAP1, RPL10, ISG15, ATP6V1D, LIMS1,
BRD4, RFC5, FASN, CHD8, DBN1, PFKP, PPM1A, FANCI, SPRR2E, PPFIA1, RPL17, U2AF2, EXOC2, LRRC59, PPIL3, GTPBP1, RPL27A, BID, SF3B1, PHKA2, CCT4, ANXA2, MTA3, NIPSNAP2, UBE2M,
CCT3, VPS51, ARPC1A, KNL1, USO1, CAPZB, PARP1, BRD2, APLP1, SOS1, DYNC1I2, CHTOP, STAT3, RPS11, ARF3, INTS1, MAP3K14, KRAS, XPO7, NRG1, SEC24C, SNRNP200, TFDP1, RAB11FIP5, HNRNPUL2,
MYO1E, GSN, MS4A5, PARVB, INTS6, PAFAH1B1, RAN, ALPG, TRIM29, ATP6V1H, SNX12, UNC45A, ANAPC7, ABLIM3, STOM, MPP2, UBE2S, LRRC40, RAB11A, UMPS, RBM4, CFTR, CORO1C, PABPC3, TUBA4A,
PICALM, DRG1, SRPK1, ACACA, RYK, AAR2, GOLGB1, EIF4B, PLLP, RPL18A, SFI1, KIF21A, PLS3, RFC4, KCTD3, RPL22, LGALS3, FERMT1, RPL23, WDR33, AP3D1, GATAD2A, SEPTIN7, MYO1B, MED12,
H2BC9, MAP3K7, SDHA, INTS3, STAT1, CYTH2, ARFIP1, GNAS, MYL6, MZT2B, RALY, STARD10, ERAL1, LIN9, NAA15, SPIN1, LAS1L, ACTR3, ACTBL2, TM9SF1, HLA-H, CHERP, AP2A1, PRDX1, HBS1L,
ILF3, KCNAB1, RACGAP1, ARHGAP1, AIP, DSP, CHD1L, ADCY8, RTCA, SLC35F6, RPL30, SEC61A1, ILF2, VTI1B, ACADVL, DCD, CPNE8, FOLR1, CTNNA1, ARHGAP21, CCM2L, ACSL5, PRPF6, TRPV4, POC1B,
FUS, APOA2, CEP170, SRRM1, MX1, LGALS1, SLC25A1, MATR3, SMARCA5, RAD50, DSTN, NUP155, FLII, EHD4, ARPC5, GNB1, HSPA7, DAB2, GMFB, HSPB1, NOP53, H2BC17, SMARCB1, HNRNPA1, EGFR,
HNRNPD, ANXA4, NSF, LUC7L2, RTN4RL2, CDK5, FARS2, G3BP1, ATP6V1E1, INTS8, PRPF19, CAPNS1, STAG2, CDK9, CDKN2AIP, UBA5, DDX3X, RCN1, MYO15B, ATP5F1A, YWHAE, LGALS3BP, MAP7, HTRA1, RPL7A,
HIRA, CDC23, CPS1, POLR2E, CPSF7, EEF1G, CLTB, MYO18A, YWHAG, U2SURP, PHLDB1, TWF1, RPL6, S100A7, RPS28, MACF1, DNM2, PDLIM7, CBX1, ITGA6, CCT6A, SNRPD2, H2AC19, SEC22B, MYO6,
FANCE, SPEN, AGPS, GNB4, E2F4, GSDME, TUBA1A, GSTM1, SF3B3, ALYREF, AFG2A, ARPC5L, NAP1L1, PPIA, RPLP0, STK38, WRNIP1, EPB41L2, EIF4A2, LRPPRC, CDK4, USP39, WDR26, SEPTIN9, WDR77,
XRCC5, SFPQ, SMC3, CSNK2A1, ACTG1, PRPF8, RPS20, HNRNPK, KDM1A, GNB2, PTPN9, ARHGAP17, PPP1R9B, LEO1, USP45, CLCA1, IMPDH2, GGH, SRP9, ARRB2, SRP68, DHX9, FHOD1, MYO1D, CNOT3,
COG7, FDFT1, MYBL2, CCT5, PPP1CB, HNRNPCL1, CAPN1, PLEK2, PNN, YES1, TPM1, RUVBL1, UCHL5, GPS2, HIP1R, TAGLN2, SF3A3, VPS36, TLN1, LIN37, TUBA8, SERBP1, TRIM28, G3BP2, SNW1,
BSG, PPP1R18, EDIL3, IPO7, MTA2, GSTP1, WFS1, INA, AHCYL1, S100A9, SNRNP40, MAP2K4, RBM10, SERPINH1, PFKM, SLC25A5, MYOF, PCMT1, ACTA1, HSPA12A, RPL21, PLRG1, DKC1, SNX9, RAB22A,
SNRPA, RNF130, HNRNPF, AP3S1, DDB1, INF2, ARHGAP32, RPS7, DLST, AP2A2, SKP2, AP2S1, HSPD1, YWHAB, RFC2, EWSR1, TAF15, VIM, SACK1B, DDX5, RAC2, UACA, IST1, DNAJA1, SACK1H,
KRT18, SHROOM3, MTREX, SMARCE1, PAFAH1B3, NCAPH, EIF2D, NF1, SRPK2, RRAS2, MYL12A, PRPF3, RFX5, MAP1B, RAVER1, NIPBL, RAD21, UBC, ADAP1, LRRFIP2, NIBAN2, YEATS4, RNF32-DT, PRMT1, RPS25,
TLN2, POC1A, ACP1, RPL27, PHGDH, DYNLL1, PCBP2, GNPAT, TFDP2, NAA10, H2AX, KIF5B, DST, NPC1, ATP2A2, MYBBP1A, SAG, ETHE1, CAPZA1, PARVA, ERAP1, COPS5, UCK2, VCP, RPL7,
CLTA, ATP6V1C1, PCNT, BCLAF3, LDHA, NUP93, ATP6V1A, CHCHD6, TPM2, PTBP1, EHD1, COPB1, ITPR3, YWHAH, CHEK1, CCNB1, EXOC5, SCCPDH, H1-10, UBE2N, PPM1D, NFKB2, LIMA1, SHMT2, TMEM33,
SNX2, RPL31, BOLA2, RPS9, ITGB1, CDKN1C, CFL2, SSUH2, SPTAN1, DNAJA2, POLR1G, ROCK1, EXOC4, STAB1, HSD17B4, PSMD9, PTCH2, HDAC1, COPG1, P4HB, MUC13, DEPDC7, G6PD, SCP2, CNOT1,
RPS2, BZW1, MAP3K1, CHMP2A, ETF1, ACSL3, MDN1, DNAJC13, DGKG, FTH1, RPS26, TASOR2, NELFB, ANLN, LMO7, RBBP4, DDX41, CDC73, SMARCD1, TBC1D4, ACBD5, POLR1F, KHDRBS1, TUBB3, MPRIP,
NOP10, ARHGEF1, CSN2, LENG9, DDX6, EIF2AK4, IPO9, EEF2, CYTH3, HADHB, MYO3B, SENP3, ZFR, DDX17, GNAI3, ELOB, ANXA8L1, SHC1, RPL36, POLR3D, PSMC4, PPP6R3, NCOR1, GTF2I, XPO1,
HTATSF1, SUMO1, HSPA9, RPN2, CLNS1A, ATP6V0A1, RBBP5, MYH9, H2AC21, POLR1B, WEE1, PSMB7, DUSP23, CYTH1, NUDT21, CD9, COPG2, ZYX, BAZ1A, NUCLEOLIN, TAB1, HNRNPA1L2, VTA1, RUVBL2, TYMP,
STK24, DOCK5, SAFB2, C1QBP, ERCC6L, DNAH3, HNRNPH2, XPO5, TCP1, SUGT1, STK38L, MYO1A, TPM3, CCNB2, ATP6V1G1, DCTN2, SCRIB, USP10, SNRPD3, DMD, NCSTN, CD63, ATP6V1B1, SRRM2, PFKL,
EXO1, NPM1, HSP90AB1, PSMD1, DDX42, ATP2A3, SULT1A1, TMEM109, PIK3CG, POTEE, TMOD2, AP2B1, BUB1B, COPRS, RCN2, SRSF10, PABPC1, PLK1, ANXA8, ARF4, WAPL, CBLB, FLOT2, REPS1, ARPC4,
NSUN5, COPA, ARHGEF6, TRIM69, KRT17, ALDH18A1, RPL4, POLDIP3, DDX39B, KPNA2, EPB41L3, PRMT5, SEPTIN11, GNB3, SMCHD1, CHMP5, CD59, FLOT1, PSMD3, ACTG2, ATAD3A, HDAC2, VAV3

Link: http://www.ncbi.nlm.nih.gov/gene/29766
